# camera-type eye development

Organism: Bos taurus
Source: Gene Ontology annotations
Aspect: biological process
Evidence codes: IBA biological aspect of ancestor; IEA electronic annotation; ISS sequence or structural similarity

The process whose specific outcome is the progression of the camera-type eye over time, from its formation to the mature structure. The camera-type eye is an organ of sight that receives light through an aperture and focuses it through a lens, projecting it on a photoreceptor field.

Genes annotated directly (3):
- LAMA1 (laminin subunit alpha 1): involved in, IBA
- NEUROD4 (neuronal differentiation 4): involved in, IBA
- STRA6 (signaling receptor and transporter of retinol STRA6): involved in, IEA; ISS

Genes annotated directly: involved in, IEA (7):
- PAX6 (paired box 6)
- PRSS56 (serine protease 56)
- CHD7 (chromodomain helicase DNA binding protein 7)
- CRYBA4 (crystallin beta A4)
- EFEMP1 (EGF containing fibulin extracellular matrix protein 1)
- FBN2 (fibrillin 2)
- RAB3GAP1 (RAB3 GTPase activating protein catalytic subunit 1)

Further genes annotated to more specific terms (92):
A0A3Q1MI16, ACTL6A, ACVRL1, ALDH1A3, ANGPTL7, ATF4, ATOH7, BFSP1, BMPR2, C5H12orf57, CALB1, CLDN19, CLDN3, CNGA3, CRB1, CRB2, CRYAA, CRYBA1, CRYBA2, CRYBB1, CRYBB2, CRYBB3, CRYBG3, CRYGA, CRYGB,
CRYGC, CRYGD, CRYGS, CYP1B1, DCX, DLL1, DRD2, FOXE3, FOXF2, FOXL2, FZD5, GPM6A, HDAC1, HIPK2, INHBA, LCTL, LOC538688, LRP5, MAF, MED1, MEGF11, NEUROD1, NF2, NRL, OPN5,
OSR2, PDE6A, PDE6B, PDGFRB, PHACTR4, PITX3, PLA2G16, POU4F2, PRICKLE1, PROM1, PROX1, PROX2, PTF1A, PTPRM, RD3, RORB, RP1, RP1L1, RS1, SAMD7, SAXO6, SDK2, SIX3, SLC17A6, SLC1A1,
SLC6A3, SMARCA4, SMARCD3, SOX11, SOX12, TBC1D32, TBX2, TDRD7, TENM3, TFAP2A, TH, THY1, TMOD1, TSPAN12, TWIST1, ZHX2, ZNF513

Identifier: GO:0043010
Parent terms: is a eye development
Child terms with annotated genes: extraocular skeletal muscle development (1); lens development in camera-type eye (30); trabecular meshwork development (2); embryonic camera-type eye development (12); camera-type eye morphogenesis (39); retina development in camera-type eye (48); eyelid development in camera-type eye (7); cornea development in camera-type eye (3); hyaloid vascular plexus regression (5)
